Organism: Mus musculus
Source: Gene Ontology annotations
Aspect: molecular function
Evidence codes: IBA biological aspect of ancestor; IDA direct assay; IMP mutant phenotype

Genes annotated directly (2):
- Aarsd1 (alanyl-tRNA synthetase domain containing 1): enables, IDA PMID:21285375; IBA
- Aars1 (alanyl-tRNA synthetase 1): enables, IMP PMID:16906134; IDA PMID:25422440; IMP (part of regulation of cytoplasmic translational fidelity) PMID:25422440; IMP PMID:29769718

GO term: Ser-tRNA(Ala) deacylase activity
Catalysis of the hydrolysis of misacylated Ser-tRNA(Ala).
Identifier: GO:0002196
Parent terms: is a aminoacyl-tRNA deacylase activity
